Organism: Homo sapiens
Source: ChEA3 tissue library, liver
Content: genes co-expressed with the factor in samples of this tissue

Co-expressed genes (300):
ZNF799, ZNF138, ELMOD2, MIA, ZNF84, AP1AR, CTD-2027I19.2, MSTN, INSIG2, ZNF235, ZNF441, ZNF705D, TMEM170A, ZNF548, ATP5PDP2, SF3B1, VPS54, ZNF253, RP11-386I14.3, PAICSP6, ZNF44, ZNF263, MARCHF7, ZNF736P9Y, GIN1,
RP11-501C14.7, TPT1P8, ATAD1, RPL3P8, RPS3AP29, CA9, SYNPR, RNF183, HYDIN2, PAXBP1, RPL23AP29, RP1-96H9.5, RP4-669B10.6, ZNF610, AC012066.1, CXADR, CCNT2, HMGN1P28, GTF3AP5, AC074141.1, ZUP1, RP11-50B3.1, POU1F1, ZNF473, MTF2,
SPATA31H1, CTAGE12P, BNIP3P27, NIPSNAP2, RP11-798G7.4, PEX13, EFCAB7, VDAC1P13, RPS6P22, TAS2R39, RPL23AP35, ANAPC10, FUT9, ZNF833P, PRPF40A, NIP7P2, RP11-107C10.1, RP11-307E17.9, CTD-2535L24.2, IL4, MTHFD2P6, ZNF700, AC013410.1, AC003006.7, ALDH7A1P2,
FANCL, RPS20P1, RP11-759A9.2, IFNWP15, MTCO1P30, THUMPD2, AC091492.2, CWC22, RP11-546M4.1, NR2C1, NLRP14, TRMT13, ZNF225, NDUFAF7, ZNF507, RP11-995C19.2, AL513122.1, NECAP1, RP11-109M19.4, AC007041.2, THAP1, PPATP1, SP3, AC127070.1, CNOT7,
RPL6P2, THAP12P4, MRPS30, ZFP2, DDX3P2, AC073150.6, PPM1D, ANXA2P2, RP11-174O3.4, AC007386.3, ZNF195, ZNF708, ZNF830, NFE2L3P1, GAPDHP47, CTD-2623N2.3, PSPH, CTA-313A17.2, RP11-116B19.2, AC003682.17, ZNF107, RSPRY1, SPDYE4, APTX, ACTR6,
AC009303.3, RBM33, THAP6, TPM3P7, OR1L6, RNF146, ASAH2, TRIAP1, PPP2R2DP1, CCT7P2, ZNF69, ARHGAP19-SLIT1, WDR33, NOL11, MAP4K3, PALB2, BAZ2B, APOBEC1, RP11-109L13.5, ZNF420, AC138645.2, AC006960.5, RP11-674I16.1, RP11-393N21.1, CTC-559E9.9,
PMS1, ZNF577, RP11-576C12.1, SPCS2P3, RP11-290L7.3, MTND2P13, AC018867.1, INO80D, RP11-520B13.8, UBN2, RP11-525G12.1, SHLD3, KMT5B, ZNF627, RP11-263I1.1, AC019097.7, ZZZ3, AC109829.1, CLDN24, RP11-159H10.1, MRPL50, RPL23AP90, ZCCHC4, GDF15, NFAT5,
ZNF182, AC004945.1, ZNF737, CDC23, ZNF680, ZNF565, ZNF625-ZNF20, PAICS, TAMM41, TTC21B, GS1-124K5.2, RIMKLBP1, PEG3, ZNF573, CCDC150, AK6, HMGN1P12, ARL6IP1, ACTBP7, RP11-731D1.3, ZNF594, RP11-144L1.8, CMTR2, RGS22, RP11-374M1.10,
DCAF17, RP5-1147A1.1, ZNF226, GCFC2, RP11-365F18.1, MGAT4A, OR5AW1P, RPL5P11, RP5-972B16.2, CETN3, RP4-733B9.1, SUPT3H, RPL7P14, UGT1A12P, SMC5, MPZL2, TNFSF9, ORC2, ZNF266, AC006355.3, ZNF823, TSGA10, CTBP2P7, RP1-138B7.6, RP11-242D8.3,
RP4-800G7.1, PARD3B, ZNF418, PNRC2, TBCK, NPM1P40, RPL5P16, KRABD5, HMGN3, RPAIN, ZNF721, AC017079.3, ZNF224, OR10V3P, NACA2, RP11-142I2.1, NCBP2, ZNF738, ETAA1, SEPTIN10P1, SETP21, KCTD9P5, SCAND3P1, AC009948.7, AC017028.1,
RPL5P14, FASTKD2, AC022182.2, RPL37P23, CNN2P6, PRMT9, ARL5A, ZNF254, EEF1AKMT2, NT5C1B-RDH14, ZSCAN26, EPCAM, RP11-353H3.1, TMEM252, CTD-2272D18.2, TTC14, ATP5MC1P3, RP11-5A11.2, ZNF20, MFSD8, KYAT3, AK4P1, C5orf15, ZNF404, AC104058.1,
PRLR, ENPP7P14, CDRT15P5, EML4, MTRF1, RPL31P54, NDFIP2, AC131263.1, HMGB1P16, OR2AE1, GPBP1, RPL12P10, SPATA31D5P, ZNF782, GMCL1, ZNF808, LLNLF-191C12.1, SH3YL1, CHD9, MIS12, RP11-497K15.1, ZNF10, RP11-769N22.2, RP11-251G23.2, RP11-659G9.1

Transcription factor: ZNF443 (zinc finger protein 443)
